Gene set: photosystem ii reaction center
Species: Homo sapiens
Database: Harmonizome dataset COMPARTMENTS Text-mining Protein Localization Evidence Scores
Description: An integral membrane complex containing P680, the chlorophyll a molecule that functions as a primary electron donor. In the light, functioning as a water-plastoquinone oxidoreductase, it transfers electrons from water to plastoquinone. (Gene Ontology, GO_0009539)
Set type: cellular component
Association: protein-cellular component associations from automated text-mining of biomedical literature
Measurement: association by text-mining

Genes (38):
BFSP2 ARPP21 ANGPTL6 YME1L1 LRP10 CYP26A1 GSX1 EFS CPA2 FDXR LRP4 OR2AG1 PYCR1 ALDH18A1 MIPEP CLPP CPA1 STRBP UNK GRIK4 LPO HTRA1 SAMHD1 SRRM1 HADHA
PER2 TSKU GLUL SPX SRI CAT FES UQCRFS1 PCK2 PCK1 ATP5PO SPTA1 LATS1
